Organism: Homo sapiens
Source: miEAA, NPInter mature

microRNAs (54):
hsa-miR-30a-3p, hsa-miR-548j-5p, hsa-miR-96-5p, hsa-miR-590-3p, hsa-miR-548h-5p, hsa-miR-665, hsa-miR-4295, hsa-miR-1265, hsa-miR-2115-3p, hsa-miR-101-3p, hsa-miR-130b-3p, hsa-miR-548i, hsa-miR-130a-3p, hsa-miR-548w, hsa-miR-579-3p, hsa-miR-425-5p, hsa-miR-4282, hsa-miR-335-3p, hsa-miR-559, hsa-miR-576-3p, hsa-miR-548n, hsa-miR-141-3p, hsa-miR-548a-5p, hsa-miR-30d-3p, hsa-miR-548b-3p,
hsa-miR-454-3p, hsa-miR-181a-3p, hsa-miR-25-3p, hsa-miR-548d-3p, hsa-miR-495-3p, hsa-miR-664a-3p, hsa-miR-30e-3p, hsa-miR-3171, hsa-miR-369-3p, hsa-miR-770-5p, hsa-miR-1236-3p, hsa-miR-548c-3p, hsa-miR-106a-3p, hsa-miR-548k, hsa-miR-139-3p, hsa-miR-30c-1-3p, hsa-miR-144-3p, hsa-miR-1261, hsa-miR-30b-3p, hsa-miR-582-3p, hsa-miR-301a-3p, hsa-miR-374a-3p, hsa-miR-301b-3p, hsa-miR-3666, hsa-miR-1284,
hsa-miR-338-3p, hsa-miR-92a-1-5p, hsa-miR-374b-3p, hsa-miR-3143

microRNA set: NPNT
